Organism: Homo sapiens
Source: Enrichr library Rummagene kinases
Set type: gene sets mined from supplementary tables of open-access papers
Resource: https://rummagene.com/

Genes (32):
- ARHGEF15 (Rho guanine nucleotide exchange factor 15)
- C7 (complement C7)
- C4B (complement C4B (Chido/Rodgers blood group))
- DIO3 (iodothyronine deiodinase 3)
- F5 (coagulation factor V)
- F3 (coagulation factor III, tissue factor)
- UBA7 (ubiquitin like modifier activating enzyme 7)
- C4A (complement C4A (Chido/Rodgers blood group))
- ATP5PF (ATP synthase peripheral stalk subunit F6)
- F8 (coagulation factor VIII)
- C6 (complement C6)
- F10 (coagulation factor X)
- CD80 (CD80 molecule)
- CENPX (centromere protein X)
- NDUFA2 (NADH:ubiquinone oxidoreductase subunit A2)
- DIO2 (iodothyronine deiodinase 2)
- F2 (coagulation factor II, thrombin)
- MAB21L3 (mab-21 like 3)
- F7 (coagulation factor VII)
- CLIC1 (CLIC family member 1)
- F9 (coagulation factor IX)
- C3 (complement C3)
- C2 (complement C2)
- MSH5 (mutS homolog 5)
- F11 (coagulation factor XI)
- C5 (complement C5)
- C9 (complement C9)
- GPANK1 (G-patch domain and ankyrin repeats 1)
- ACKR2 (atypical chemokine receptor 2)
- ENPP3 (ectonucleotide pyrophosphatase/phosphodiesterase 3)
- BAG6 (BAG cochaperone 6)
- C4B_2 (complement component 4B (Chido/Rodgers blood group), copy 2)

Set: PMC4987040-pone.0160489.s002.xlsx-BRAF Calculate fig9c-Well BRAF
Study: PMC4987040
